GO term: protein C inhibitor-PLAT complex
Species: Bos taurus
Database: Gene Ontology annotations
Description: A heterodimeric protein complex that contains protein C inhibitor (SERPINA5) and tissue-type plasminogen activator (PLAT); formation of the complex inhibits the serine protease activity of tissue-type plasminogen activator.
Identifier: GO:0036026
Synonyms: PCI-PLAT complex; plasma serine protease inhibitor-PLAT complex; protein C inhibitor-tissue-type plasminogen activator complex; protein C inhibitor-tPA complex; serpin A5-PLAT complex; SERPINA5-PLAT complex
Parent terms: is a serine protease inhibitor complex
Aspect: cellular component
Evidence codes: ISS sequence or structural similarity

Genes annotated directly (1):
- SERPINA5 (serpin family A member 5): part of, ISS
